Organism: Homo sapiens
Source: Harmonizome dataset MiRTarBase microRNA Targets
Set type: microRNA
Association: target gene-microRNA associations from low-throughput or high-throughput microRNA targeting studies
Measurement: association by data aggregation

Genes (297):
ABCB7, ABCG2, ACAA1, ACTG1, ACVR2A, ADCY9, ADGRV1, ADPRS, AGBL2, AGER, AJUBA, ALDH1A2, AMMECR1L, AMPD1, AMPD2, ANO6, AP5S1, APRT, AQP12B, ARF3, ARFGEF1, ARHGAP19, ARMCX3, ARPC5, ASB1,
ATG3, ATP1A2, ATP5PB, B3GNT5, BAMBI, BCKDK, BCL2L13, BCR, BIRC5, BLOC1S5, BLTP2, BTAF1, BTRC, C12orf76, C2CD2, C5, CAB39L, CARHSP1, CD59, CDK19, CDK8, CEP128, CFAP298, CHFR, CHL1,
CHRNA5, CMPK1, CNTLN, COL4A2, COL4A3, COL6A2, COPA, COX7B, CPED1, CREB5, CRK, CSNK2A1, CTNND1, CUL3, CYP8B1, DDX42, DDX54, DENND11, DLG4, DNAJB1, DPYSL2, DUSP3, DVL1, E2F1, E2F7,
EEF2, EHD4, EIF1, EIF1AD, EIF4H, ELOVL2, EMB, EPB41L2, EPHA4, ERLIN1, ERMN, ESPL1, ETS1, EXTL3, FAM168A, FAM219B, FASN, FAT2, FEM1B, FGFR1, FUS, GALNT1, GATAD2A, GEMIN5, GLB1L3,
GLOD4, GNAL, GOLGA8A, GORASP2, GOSR2, GPR63, GTF3C2, HIVEP3, HK1, HNRNPF, HOXA1, HOXA3, HOXB3, HOXD13, HSP90AA1, HSPA1B, HSPA4, HSPA8, IER3IP1, IGSF1, IGSF9B, INTS2, IPCEF1, IQCB1, JHY,
KANK1, KCTD11, KIF21A, KIF3B, KLHL23, KLHL6, KXD1, LAMC1, LCA5, LEMD3, LHFPL4, LIMA1, LMBR1L, LRFN1, LRP3, LSS, LYPD6, MAP3K7, MAPK8, MARS1, MBD1, MCPH1, MCU, MEAF6, MED1,
MED12, MIS12, MLNR, MOB3C, MRC2, MSANTD1, MSL3, MTF2, MTR, MYEF2, NACC2, NAP1L1, NCOR2, NCSTN, NDUFB6, NEK7, NF2, NIPSNAP2, NOB1, NOMO1, NOP16, NOP2, NPTX1, NR1D2, NT5DC1,
NT5DC3, NTMT1, NUB1, NUP205, NUP37, OAZ1, OCRL, ODAD3, OMA1, ORAI2, PABPC1, PABPC3, PANK2, PANX1, PARL, PDPK1, PFAS, PHB2, PIAS3, PLA2G4A, PLA2G4F, PLEKHB2, PLSCR1, POLR2A, POLR2H,
POLR3A, PPM1G, PPP1R12A, PRDX2, PRPF8, PRRC2C, PSMB1, PSMD13, PTPRG, PTPRT, PUM2, PWP1, PYGL, RAB18, RABL6, RALBP1, RBM12B, RBM17, RELN, RIOK2, RIOK3, RLIM, RNF123, RNF213, RPL15,
RPRD1A, RPS29, RPS9, RRP1B, RTKN2, RUNDC3B, SCAP, SCD, SEPTIN9, SERBP1, SF3B3, SF3B4, SFPQ, SHBG, SLC25A13, SLC25A5, SLC26A2, SLC2A3, SLC3A2, SLC41A3, SMCHD1, SNTB2, SNX4, SORD, SPARC,
SPECC1, SREBF1, SRSF1, STT3A, SUPT6H, SYMPK, SYNJ1, TAF15, TENM3, TENT4B, TFAP2C, TGFB3, THUMPD1, TLE3, TMEM101, TMEM106B, TMEM179B, TPI1, TRA2B, TRAPPC12, TRIM2, TRPM7, TSPAN33, TTC7A, TUBA1A,
UBE2D2, UBE2Z, UBE3C, UBN2, UBTF, UHRF1, USF2, USP11, VDAC1, WDR74, WEE1, XPO7, XRN1, YES1, YOD1, ZBTB10, ZC3H18, ZFP30, ZNF318, ZNF592, ZNF618, ZNF629

Gene set: hsa-miR-10a-5p
Link: http://mirtarbase.mbc.nctu.edu.tw/php/detail.php?mirtid=MIRT001140
